Organism: Homo sapiens
Source: DISEASES (Jensen lab), knowledge channel; confidence from 1 to 5

Genes annotated directly: confidence 5, MedlinePlus (8):
- MYOT (myotilin)
- DES (desmin)
- BAG3 (BAG cochaperone 3)
- HSPB8 (heat shock protein family B (small) member 8)
- FLNC (filamin C)
- CRYAB (crystallin alpha B)
- TTN (titin)
- LDB3 (LIM domain binding 3)

Term: myofibrillar myopathy
A myopathy that is characterized by slowly progressive muscle weakness that can involve both proximal muscles and distal muscles.
Identifier: DOID:0080307
Synonyms: myofibrillar myopathies
Parent terms: is a congenital structural myopathy; is a myopathy
Child terms with annotated genes: myofibrillar myopathy 9 (1)
